Disease: cranial nerve disease
Species: Mus musculus
Database: Alliance of Genome Resources disease annotations
Description: A neuropathy that is located in one of the twelve cranial nerves.
Identifier: DOID:5656
Synonyms: cranial nerve diseases; cranial nerve disorder; cranial nerve disorders; Cranial Neuropathies; Cranial Neuropathy; disorder of cranial nerve
Parent terms: is a neuropathy
Child terms with annotated genes: Vagus nerve disease (2); vestibulocochlear nerve disease (19); ocular motility disease (76); facial nerve disease (39); optic nerve disease (196); glossopharyngeal nerve disease (23); olfactory nerve disease (1); trigeminal nerve disease (6); third cranial nerve disease (1); Cranial Nerve Neoplasms (2)
Further genes annotated only to more specific terms: 317
Evidence codes: IEA electronic annotation

Associated genes (2):
- Bmp4 (bone morphogenetic protein 4): marker via orthology, IEA based on Bmp4 (Rno)
- Cx3cl1 (C-X3-C motif chemokine ligand 1): marker via orthology, IEA based on Cx3cl1 (Rno)
